CHL1 (Homo sapiens): relations recorded in curated interaction databases

CHL1 interacts with ANK1 (IntAct/BioGRID) [PMID 28514442, 33961781]; ANK2 (IntAct/BioGRID) [PMID 28514442, 33961781]; ANK3 (IntAct/BioGRID) [PMID 28514442, 33961781]; CNTN6 (BioGRID) [PMID 18046458]; E2F1 (IntAct) [PMID 20195357]; FERMT2 (IntAct) [PMID 31413325]; JUN (IntAct) [PMID 20195357]; LGALS1 (IntAct/BioGRID) [PMID 28514442, 33961781]; PTPRA (BioGRID) [PMID 18046458]; RSL1D1 (IntAct/BioGRID) [PMID 30021884].